Organism: Candida albicans SC5314
Source: Gene Ontology annotations
Aspect: molecular function
Evidence codes: IBA biological aspect of ancestor; IEA electronic annotation; IMP mutant phenotype

Genes annotated directly (6):
- RSC9: contributes to, IBA
- HIR1 (Hir1p): contributes to, IMP PMID:34289370; IBA
- ISW2 (DNA translocase): enables, IEA
- HIR2: contributes to, IBA
- HIR3: contributes to, IBA
- CAALFM_C103360WA (chromatin-remodeling ATPase): enables, IEA

Genes annotated directly: enables, IBA (6):
- CAALFM_C110330CA (uncharacterized protein)
- CAALFM_C401130CA (uncharacterized protein)
- CAALFM_C600190WA (uncharacterized protein)
- CDC68 (chromatin-remodeling protein)
- POB3 (FACT complex subunit)
- SPT6 (chromatin-remodeling histone chaperone)

Further genes annotated to more specific terms (5):
- CSE4 (centromeric DNA-binding histone H3-like protein)
- HHO1 (histone)
- HHT1 (Hht1p)
- HHT21 (Hht21p)
- SCM3

GO term: nucleosome binding
Binding to a nucleosome, a complex comprised of DNA wound around a multisubunit core and associated proteins, which forms the primary packing unit of DNA into higher order structures.
Identifier: GO:0031491
Parent terms: is a chromatin binding; is a protein-containing complex binding
Child terms with annotated genes: nucleosomal DNA binding (4); CENP-A containing nucleosome binding (1)
